Gene set: regulation of neuron differentiation (GO:0045664)
Species: Caenorhabditis elegans
Database: WormEnrichr library GO Biological Process AutoRIF
Set type: genes linked to the term through PubMed papers that mention both

Genes (171):
cav-1, prkl-1, lin-32, oig-1, hlh-14, egl-1, aak-2, ceh-14, lin-39, die-1, hlh-17, ceh-22, daf-8, dlk-1, lin-28, tir-1, sys-1, pha-4, unc-33, mec-3, casy-1, mig-1, par-1, sup-26, madd-2,
rsy-1, lin-17, sir-2.1, unc-30, daf-7, prk-2, mls-2, lin-61, unc-40, ins-1, ceh-40, pmk-3, daf-12, lem-3, sod-3, ceh-28, unc-3, unc-63, age-1, lin-12, lin-11, dsh-1, ast-1, rib-2, vglu-2,
lsy-27, cng-3, anc-1, cav-2, max-2, gcy-8, flp-5, F46C5.9, glo-4, rig-6, cha-1, ttx-3, unc-2, lsd-1, unc-86, exp-2, ser-7, cec-3, daf-28, cwn-2, gcy-18, ntc-1, egl-13, olrn-1, flp-12,
rab-3, unc-55, cyh-1, aak-1, mnm-2, unc-7, lit-1, pop-1, let-418, egl-20, egl-46, slt-1, gld-3, vang-1, daf-16, lig-4, ceh-43, nhr-67, unc-53, coel-1, bkip-1, alr-1, let-23, lin-44, gld-1,
fsn-1, egl-19, flp-2, emr-1, mab-3, zag-1, nsy-4, rab-10, pha-2, unc-116, enu-3.1, cbp-1, slo-2, unc-62, cwn-1, lem-2, rib-1, unc-9, ceh-20, madd-4, lin-3, lsy-2, cfi-1, daf-2, pig-1,
egl-44, xol-1, ttx-1, egl-5, gst-10, dbl-1, vab-3, lin-14, spr-5, ceh-13, unc-5, tax-2, unc-4, dma-1, dmd-3, ceh-36, mex-3, vab-8, ptr-10, egl-17, ref-1, fozi-1, pkc-3, swsn-4, tra-1,
lim-6, rpm-1, lim-4, tax-4, eat-4, inx-19, elt-1, mab-9, clh-1, hpl-2, flp-21, nhr-69, unc-6, bar-1, pag-3, sax-3, mig-2, ham-1, sam-10, cye-1, unc-73
